Organism: Homo sapiens
Source: Harmonizome dataset InterPro Predicted Protein Domain Annotations
Set type: protein domain
Association: protein-protein domain associations by sequence similarity to domain signatures
Measurement: association by computational motif search

Genes (27):
- ABCB11 (ATP binding cassette subfamily B member 11)
- ABCB9 (ATP binding cassette subfamily B member 9)
- ABCB10 (ATP binding cassette subfamily B member 10)
- ABCC9 (ATP binding cassette subfamily C member 9)
- ABCC4 (ATP binding cassette subfamily C member 4 (PEL blood group))
- ABCC6 (ATP binding cassette subfamily C member 6)
- ABCC2 (ATP binding cassette subfamily C member 2)
- ABCC8 (ATP binding cassette subfamily C member 8)
- ABCB7 (ATP binding cassette subfamily B member 7)
- TAP1 (transporter 1, ATP binding cassette subfamily B member)
- ABCC5 (ATP binding cassette subfamily C member 5)
- ABCB4 (ATP binding cassette subfamily B member 4)
- TAP2 (transporter 2, ATP binding cassette subfamily B member)
- ABCC12 (ATP binding cassette subfamily C member 12)
- CFTR (CF transmembrane conductance regulator)
- ABCC3 (ATP binding cassette subfamily C member 3)
- ABCB8 (ATP binding cassette subfamily B member 8)
- ABCD4 (ATP binding cassette subfamily D member 4)
- ABCC1 (ATP binding cassette subfamily C member 1 (ABCC1 blood group))
- ABCC10 (ATP binding cassette subfamily C member 10)
- ABCB6 (ATP binding cassette subfamily B member 6 (LAN blood group))
- ABCD1 (ATP binding cassette subfamily D member 1)
- ABCD2 (ATP binding cassette subfamily D member 2)
- ABCB1 (ATP binding cassette subfamily B member 1)
- ABCB5 (ATP binding cassette subfamily B member 5)
- ABCC11 (ATP binding cassette subfamily C member 11)
- ABCD3 (ATP binding cassette subfamily D member 3)

Set: ABC transporter type 1, transmembrane domain
Link: https://www.ebi.ac.uk/interpro/entry/IPR011527
